# malate transmembrane transporter activity

Organism: Canis lupus familiaris
Source: Gene Ontology annotations
Aspect: molecular function
Evidence codes: IBA biological aspect of ancestor; IEA electronic annotation; ISS sequence or structural similarity

Enables the transfer of malate from one side of a membrane to the other. Malate is a chiral hydroxydicarboxylic acid, hydroxybutanedioic acid. The (+) enantiomer is an important intermediate in metabolism as a component of both the TCA cycle and the glyoxylate cycle.

Genes annotated directly (2):
- SLC25A10 (solute carrier family 25 member 10): enables, IBA; IEA
- UCP2 (uncoupling protein 2): enables, IEA; ISS

Further genes annotated to more specific terms (1):
- SLC25A11 (solute carrier family 25 member 11)

Identifier: GO:0015140
Parent terms: is a C4-dicarboxylate transmembrane transporter activity
Child terms with annotated genes: oxoglutarate:malate antiporter activity (1)
